# Minimal change disease

Organism: Homo sapiens
Source: Enrichr library Rare Diseases AutoRIF Gene Lists
Set type: genes associated with a disease
Resource: https://amp.pharm.mssm.edu/geneshot/

Genes (105):
ACE, ACR, ACTN4, ANG, ANGPTL4, APOB, APOE, APP, ARC, BAD, BCR, C2, C3, C4B, C5, CA2, CAD, CASP3, CAST, CCL2, CCL5, CD14, CD19, CD2, CD2AP,
CD33, CD34, CD38, CD4, CD40, CD68, CD80, CFTR, CGN, CIC, COIL, CPM, CR1, CRP, CTLA4, EGF, EGFR, EPCAM, ERG, F2, FAS, FEV, FH, FLT3, FOXP3,
GAN, GNS, HBA1, HLA-A, HP, ICAM1, IL10, IL13, IL17C, IL18, INHA, INS, ITCH, KIT, KY, LBP, MAL, MARCO, MIF, MIP, MKI67, MPO, MSC, MTOR, NODAL,
NPHS1, NPHS2, PALM, PCNA, PGD, PIP, POLE, POMC, PRKN, PTH, PTS, RARA, REN, RHO, RPE, SCT, SPP1, SRI, SRM, SYNPO, TF, TG, TGFB1, TLE5, TLR4,
TNF, UBC, VIP, VWF, WT1
